Set: MICU2
Species: Homo sapiens
Database: Harmonizome dataset Pathway Commons Protein-Protein Interactions
Description: mitochondrial calcium uptake 2.  (NCBI Entrez Gene Database, 221154)
Link: http://www.ncbi.nlm.nih.gov/gene/221154
Set type: interacting protein
Association: protein-protein associations from low-throughput or high-throughput protein-protein interaction data
Measurement: association by data aggregation

Genes (420):
ABHD10, AIMP1, AIMP2, AKAP1, AKAP8, ALYREF, ANXA1, ANXA2, ASPH, ATAD3A, ATP5F1A, ATP5F1C, ATP5F1D, ATP5PD, BCAS2, BCLAF1, BLOC1S5, BMS1, BYSL, C19orf53, C1QBP, CAPRIN1, CAVIN1, CAVIN3, CCDC86,
CDC37, CDC42, CDC45, CDC5L, CEP78, CHEK1, CIRBP, CKAP4, CLPB, CNBP, CNP, COPS5, COX11, CPSF1, CPSF2, CPSF6, CPSF7, CPT1A, CRNN, CSTF3, CTCF, CTNND1, DAP3, DARS1, DAZAP1,
DDOST, DDRGK1, DDX1, DDX17, DDX18, DDX21, DDX27, DDX28, DDX3X, DDX47, DDX5, DDX50, DDX54, DDX56, DDX6, DHCR24, DHX15, DHX9, DIP2B, DKC1, DNAJC13, DNAJC9, DPY30, EFTUD2, EIF2S1,
EIF2S3, EIF3A, EIF3C, EIF3E, ELAVL1, EMG1, EMILIN3, ENPP1, EPB41L1, EPDR1, EPPK1, EPRS1, ESF1, ESYT1, ESYT2, EWSR1, EXOSC5, EXOSC6, FAM120A, FAR1, FBL, FGFBP1, FIP1L1, FMR1, FUBP1,
FUS, FXR1, G3BP1, G3BP2, GLG1, GNL2, GNL3, GPATCH4, GPC4, GRWD1, GTF3C1, GTF3C2, GTF3C3, GTF3C4, GTF3C5, GTPBP10, H1-0, H1-1, H1-10, H1-2, H1-3, H1-4, H1-5, H4C6, HACD3,
HADHA, HADHB, HARS2, HDLBP, HEXIM1, HLA-H, HNRNPA0, HNRNPA1, HNRNPA2B1, HNRNPA3, HNRNPAB, HNRNPC, HNRNPD, HNRNPDL, HNRNPF, HNRNPH1, HNRNPK, HNRNPL, HNRNPM, HNRNPR, HNRNPU, HNRNPUL2, HP1BP3, HPSE, HSPA1B,
HSPA8, HSPA9, IARS1, IGF2BP2, IGF2BP3, ILF2, ILF3, INA, IQGAP1, KARS1, KCTD12, KEAP1, KHSRP, KPNA2, KPNB1, KRT4, KRT73, LAGE3, LAMA5, LARP1, LARP4, LARS1, LLGL1, LRPPRC, LRRC59,
LYAR, MAGT1, MARK2, MARS1, MATR3, MBP, MCM3, MCM5, MICU1, MOGS, MPHOSPH10, MRM1, MRPL12, MRPL15, MRPL18, MRPL38, MRPL40, MRPL41, MRPS12, MRPS14, MRPS15, MRPS17, MRPS18B, MRPS23, MRPS26,
MRPS27, MRPS28, MRPS31, MRPS7, MRPS9, MSH2, MSH3, MTDH, MTREX, MYBBP1A, NAA38, NAP1L1, NARS1, NAT10, NBR1, NCAPD3, NDUFA5, NDUFS2, NEFM, NIPSNAP1, NIPSNAP2, NOA1, NOC2L, NOC3L, NOC4L,
NOM1, NONO, NOP14, NOP16, NOP53, NOP56, NOP9, NSUN2, NSUN4, NUCLEOLIN, NUDT21, OSBPL8, PABPC1, PABPN1, PARP1, PARS2, PES1, PKP3, PLCD3, PLEC, PLK1, PLRG1, PNO1, PNPLA6, POLR1A,
POLR1C, POLR1G, POLR2E, POLRMT, POP1, PPP1R10, PRKCI, PRKDC, PRMT1, PRPF19, PRPF3, PRPF4, PRPF6, PTBP1, PTCD3, PUF60, PUM3, PUS1, QARS, RAD54L2, RARS1, RBM14, RBM15, RBM19, RBM26,
RBM3, RBM39, RBM42, RBMX, RPA1, RPL10, RPL15, RPL17, RPL18, RPL19, RPL21, RPL22, RPL23, RPL23A, RPL24, RPL26, RPL26L1, RPL27, RPL27A, RPL3, RPL31, RPL32, RPL35, RPL36, RPL36A,
RPL38, RPL4, RPL5, RPL6, RPL7A, RPL8, RPLP2, RPN1, RPS10, RPS11, RPS12, RPS13, RPS14, RPS15, RPS15A, RPS17, RPS18, RPS2, RPS23, RPS24, RPS25, RPS26, RPS27, RPS28, RPS29,
RPS3, RPS3A, RPS4X, RPS6, RPS7, RPS8, RPS9, RPSA, RRP12, RSL1D1, RTCB, RTRAF, SARS2, SART1, SAV1, SDAD1, SERBP1, SF3B1, SF3B2, SF3B3, SFPQ, SGPL1, SLC1A3, SLC25A3, SLC27A2,
SLC3A2, SLIRP, SLTM, SNRNP200, SNRNP70, SNRPA1, SNRPB2, SNRPC, SNRPD1, SNRPD2, SNRPD3, SOX15, SQSTM1, SREK1, SRP14, SRP9, SRPRB, SRSF11, SSBP1, SSR4, STK3, STK4, SUB1, SYNCRIP, SYNE1,
TAF15, TARDBP, TARS2, TCEAL2, TFAM, TFB2M, THRAP3, TIAL1, TJP1, TMEM160, TMLHE, TMX1, TOP1, TRIM28, TRMT112, TRMT6, TRMT61A, TRMT61B, TSLIG3B, TSR1, TUBB, TUFM, TWNK, U2AF2, UBA52,
UBC, UFL1, USP10, USP39, UTP14A, UTP23, UTP3, VIM, XRCC5, XRCC6, XRN2, YBX1, YBX3, YME1L1, ZC3H4, ZC3HAV1, ZCCHC3, ZFP91, ZNF326, ZNF787
